GO term: histone H3R26 methyltransferase activity
Species: Mus musculus
Database: Gene Ontology annotations
Description: Catalysis of the reaction: S-adenosyl-L-methionine + (histone H3)-arginine (position 26) = S-adenosyl-L-homocysteine + (histone H3)-N-methyl-arginine (position 26). This reaction is the addition of a methyl group to the arginine residue at position 26 of histone H3.
Identifier: GO:0140903
Synonyms: histone H3R26 arginine methyltransferase activity; histone methylase activity (H3-R26 specific); histone methyltransferase activity (H3-R26 specific); histone-arginine N-methyltransferase activity (H3-R26 specific); histone-H3R26 methyltransferase activity
Parent terms: is a protein-arginine N-methyltransferase activity; is a histone H3 methyltransferase activity
Aspect: molecular function
Evidence codes: IDA direct assay

Genes annotated directly (1):
- Carm1 (coactivator-associated arginine methyltransferase 1): enables, IDA PMID:17882261
